Disease: kyphosis
Species: Xenopus tropicalis
Database: Alliance of Genome Resources disease annotations
Description: A bone structure disease that has material basis in an abnormal curvature located in vertebral column.
Identifier: DOID:4667
Synonyms: kyphoses; kyphosis deformity of spine
Parent terms: is a Spinal Curvatures
Child terms with annotated genes: Kahrizi syndrome (1); parastremmatic dwarfism (5); Scheuermann's disease (2); Kyphoscoliosis (1)
Evidence codes: IEA electronic annotation

Associated genes (1):
- elp1 (elongator acetyltransferase complex subunit 1): implicated via orthology, IEA based on ELP1 (Hsa)

Further genes annotated to more specific terms (9):
clec3b, fkbp14, LOC100494817, nfix, srd5a3, trpv4, trpv4l, trpv4l.2, trpv4l.3
